Gene set: central nervous system vasculogenesis (GO:0022009)
Species: Danio rerio
Database: FishEnrichr library GO Biological Process GeneRIF Predicted zscore
Set type: genes predicted for the term from their co-expression with genes already linked to it

Genes (44):
appb, aqp8a.1, bmp10, camk1gb, cdh5, crb1, dll4, eng, flt1, gas6, gatd3l, gna12a, heg1, hs3st3l, igf2b, igfbp6b, il6st, itgb8, kdr, kdrl, ldb2a, lrp2a, macf1a, meis1b, notch1b,
opn1lw1, opn4.1, pde6c, pgk1, pmelb, popdc2, prkar1aa, rbp3, rho, rhoua, scinla, stra6, tet1, tgfb3, thrb, tie1, tp53bp2b, trpv4, zbtb4
